# Plasmodium Vivax Infection

Organism: Homo sapiens
Source: Harmonizome dataset DisGeNET Gene-Disease Associations
Set type: disease
Association: gene-disease associations curated from genetic association studies
Measurement: genetic association by data aggregation from genome-wide association and other genetic association studies

Genes (19):
CYP2D6, GDE1, HAMP, NOS1, HDGFL2, MSMB, IL1B, TNF, G6PD, TMPRSS13, IL17A, IL6, VDR, LMLN, MST1, NOS2, IL12B, IL10, ACKR1

Link: https://www.disgenet.org/browser/0/1/0/C0858321
